Organism: Saccharomyces cerevisiae S288C
Source: Alliance of Genome Resources disease annotations
Evidence codes: IEA electronic annotation

Associated genes (1):
- TGL1 (sterol esterase): implicated via orthology, IEA based on LIPN (Hsa)

Disease: autosomal recessive congenital ichthyosis 8
An autosomal recessive congenital ichthyosis characterized by diffuse lamellar ichthyosis, slight facial erythema, hyperkeratosis, orthokeratosis, hypergranulosis, and acanthosis that has material basis in homozygous mutation in the LIPN gene on chromosome 10q23.
Identifier: DOID:0060717
Synonyms: ARCI8; lamellar ichthyosis 4; late-onset lamellar ichthyosis; LI4; LIPN-RELATED CONDITION
Parent terms: is a autosomal recessive congenital ichthyosis
